dentate gyrus subgranular zone
Mus musculus, Alliance of Genome Resources curated wild-type expression

Identifier: EMAPA:35831
Parent terms: part of dentate gyrus
Aspect: anatomical structure

Genes expressed here (380):
- Aard: (TS28, RNA in situ) PMID:24154525
- Abat: (TS28, RNA in situ) PMID:24154525
- Abtb3: (TS28, RNA in situ) PMID:24154525
- Acadl (acyl-Coenzyme A dehydrogenase, long-chain): (TS28, RNA in situ) PMID:24154525
- Acsbg1: (TS28, RNA in situ) PMID:24154525
- Acss1: (TS28, RNA in situ) PMID:24154525
- Adarb2: (TS28, RNA in situ) PMID:24154525
- Adgra1: (TS28, RNA in situ) PMID:24154525
- Adgrg1 (adhesion G protein-coupled receptor G1): (TS28, RNA in situ) PMID:24154525
- Adgrv1: (TS28, RNA in situ) PMID:24154525
- Adra1a: (TS28, RNA in situ) PMID:24154525
- Afap1: (TS28, RNA in situ) PMID:24154525
- Alcam (activated leukocyte cell adhesion molecule): (TS28, RNA in situ) PMID:24154525
- Aldoc: (TS28, RNA in situ) PMID:24154525
- Ank1: (TS28, RNA in situ) PMID:24154525
- Apoe: (TS28, RNA in situ) PMID:24154525
- Aqp4: (TS28, RNA in situ) PMID:24154525
- Arl4c: (TS28, RNA in situ) PMID:24154525
- Arl5a: (TS28, RNA in situ) PMID:24154525
- Arnt2: (TS28, RNA in situ) PMID:24154525
- Asap1: (TS28, RNA in situ) PMID:24154525
- Ascl1: (TS28, RNA in situ) PMID:24154525
- Atat1: (TS28, RNA in situ) PMID:24154525
- Atp11b: (TS28, RNA in situ) PMID:24154525
- Atp13a5: (TS28, RNA in situ) PMID:24154525
- Atp1a2: (TS28, RNA in situ) PMID:24154525
- Auts2: (TS28, immunohistochemistry) PMID:19948250
- Bcan: (TS28, RNA in situ) PMID:24154525
- Bcat1: (TS28, RNA in situ) PMID:24154525
- Bmp3: (TS28, RNA in situ) PMID:24154525
- C1qc: (TS28, RNA in situ) PMID:24154525
- Ca2: (TS28, RNA in situ) PMID:24154525
- Cacna2d2: (TS28, RNA in situ) PMID:24154525
- Cadm4: (TS28, RNA in situ) PMID:24154525
- Cadps: (TS28, RNA in situ) PMID:24154525
- Cadps2: (TS28, RNA in situ) PMID:24154525
- Calb2: (TS28, RNA in situ) PMID:24154525
- Calu: (TS28, immunohistochemistry) PMID:22178608
- Camk1g: (TS28, RNA in situ) PMID:24154525
- Capn2: (TS28, RNA in situ) PMID:24154525
- Carhsp1: (TS28, RNA in situ) PMID:24154525
- Cbln2: (TS28, RNA in situ) PMID:24154525
- Cbs: (TS28, RNA in situ) PMID:24154525
- Ccnd2 (cyclin D2): (TS28, RNA in situ) PMID:24154525
- Cd24a: (TS28, RNA in situ) PMID:24154525
- Cd63: (TS28, RNA in situ) PMID:24154525
- Cd81: (TS28, RNA in situ) PMID:24154525
- Cd9: (TS28, RNA in situ) PMID:24154525
- Cdca3: (TS28, RNA in situ) PMID:24154525
- Cdh11 (cadherin 11): (TS28, RNA in situ) PMID:24154525
- Cdk2ap1: (TS28, RNA in situ) PMID:24154525
- Cds1: (TS28, RNA in situ) PMID:24154525
- Cenpe: (TS28, RNA in situ) PMID:24154525
- Cerk: (TS28, RNA in situ) PMID:24154525
- Chst2: (TS28, RNA in situ) PMID:24154525
- Cit: (TS28, RNA in situ) PMID:24154525
- Ckap2l: (TS28, immunohistochemistry) PMID:24260314
- Ckb: (TS28, RNA in situ) PMID:24154525
- Cks2: (TS28, RNA in situ) PMID:24154525
- Cldn11: (TS28, RNA in situ) PMID:24154525
- Clic4: (TS28, RNA in situ) PMID:24886590; (TS28, RNA in situ) PMID:24154525
- Clstn3: (TS28, RNA in situ) PMID:24154525
- Clu: (TS28, RNA in situ) PMID:24154525
- Cnksr3: (TS28, RNA in situ) PMID:24154525
- Cnn3: (TS28, RNA in situ) PMID:24154525
- Cnp: (TS28, RNA in situ) PMID:24154525
- Cnr1: (TS28, RNA in situ) PMID:24154525
- Cntnap2: (TS28, RNA in situ) PMID:24154525
- Cntnap4: (TS28, RNA in situ) PMID:24154525
- Col19a1: (TS28, RNA in situ) PMID:24154525
- Col25a1: (TS28, RNA in situ) PMID:24154525
- Col9a3: (TS28, RNA in situ) PMID:24154525
- Cort: (TS28, RNA in situ) PMID:24154525
- Cox6a2: (TS28, RNA in situ) PMID:24154525
- Cox7b: (TS28, RNA in situ) PMID:24154525
- Cplx1: (TS28, RNA in situ) PMID:24154525
- Cpne2: (TS28, RNA in situ) PMID:24154525
- Cpne5: (TS28, RNA in situ) PMID:24154525
- Cryab: (TS28, RNA in situ) PMID:24154525
- Cspg5: (TS28, RNA in situ) PMID:24154525
- Csrp1: (TS28, RNA in situ) PMID:24154525
- Cst3: (TS28, RNA in situ) PMID:24154525
- Ctsd: (TS28, RNA in situ) PMID:24154525
- Ctsl: (TS28, RNA in situ) PMID:24154525
- Ctss: (TS28, RNA in situ) PMID:24154525
- Ctsz: (TS28, RNA in situ) PMID:24154525
- Cul5: (TS28, knock-in reporter) PMID:30269386
- Cux2: (TS28, RNA in situ) PMID:24154525
- Cxcl14: (TS28, RNA in situ) PMID:24154525
- Cyp2j9: (TS28, RNA in situ) PMID:24154525
- Daam2: (TS28, RNA in situ) PMID:24154525
- Dbi: (TS28, RNA in situ) PMID:24154525
- Dchs1: (TS28, RNA in situ) PMID:24154525
- Dcx: (TS28, immunohistochemistry) PMID:29973868; (TS28, immunohistochemistry) PMID:18651664; 4 more
- Dio2: (TS28, RNA in situ) PMID:24154525
- Disc1: (TS28, immunohistochemistry) PMID:18620078
- Dlx1: (TS28, RNA in situ) PMID:24154525
- Dlx1as: (TS28, RNA in situ) PMID:24154525
- Dmrta2: (TS28, immunohistochemistry) PMID:41630050
- Dner: (TS28, RNA in situ) PMID:24154525
- Dpp10: (TS28, RNA in situ) PMID:24154525
- Dpysl3: (TS28, RNA in situ) PMID:24154525
- Dpysl5: (TS28, RNA in situ) PMID:24154525
- Dusp10: (TS28, RNA in situ) PMID:24154525
- Ect2: (TS28, RNA in situ) PMID:24154525
- Egfr: (TS28, RNA in situ) PMID:24154525
- Elavl2 (ELAV like RNA binding protein 2): (TS28, RNA in situ) PMID:24154525
- Elmo1: (TS28, RNA in situ) PMID:24154525
- Elovl6: (TS28, RNA in situ) PMID:24154525
- Endod1: (TS28, RNA in situ) PMID:24154525
- Entpd2: (TS28, RNA in situ) PMID:24154525
- Eomes: (TS28, knock-in reporter) PMID:19830823; (TS28, immunohistochemistry) PMID:24038449
- Eps8: (TS28, RNA in situ) PMID:24154525
- Erbb4: (TS28, RNA in situ) PMID:24154525
- Exosc8: (TS28, RNA in situ) PMID:24154525
- Eya4: (TS28, RNA in situ) PMID:24154525
- Ezr: (TS28, RNA in situ) PMID:24154525
- Fabp5 (fatty acid binding protein 5, epidermal): (TS28, RNA in situ) PMID:24154525
- Fabp7: (TS28, RNA in situ) PMID:24154525
- Fasn: (TS28, RNA in situ) PMID:24154525
- Fezf2: (TS28, RNA in situ) PMID:24154525
- Fgd3: (TS28, RNA in situ) PMID:24154525
- Fgf12: (TS28, RNA in situ) PMID:24154525
- Fgfr1 (fibroblast growth factor receptor 1): (TS28, RNA in situ) PMID:24154525
- Fnbp1l: (TS28, RNA in situ) PMID:24154525
- Fxyd6: (TS28, RNA in situ) PMID:24154525
- Gaa: (TS28, RNA in situ) PMID:24154525
- Gabrg3 (gamma-aminobutyric acid type A receptor, subunit gamma 3): (TS28, RNA in situ) PMID:24154525
- Gad1: (TS28, RNA in situ) PMID:24154525
- Gad2: (TS28, RNA in situ) PMID:24154525
- Galntl6: (TS28, RNA in situ) PMID:24154525
- Gap43: (TS28, RNA in situ) PMID:24154525
- Gfap: (TS28, RNA in situ) PMID:24154525; (TS28, immunohistochemistry) PMID:22178608; 5 more
- Gja1: (TS28, RNA in situ) PMID:24154525
- Gjd2 (gap junction protein, delta 2): (TS28, RNA in situ) PMID:24154525
- Gldc: (TS28, RNA in situ) PMID:24154525
- Glrb: (TS28, RNA in situ) PMID:24154525
- Glul: (TS28, RNA in situ) PMID:24154525
- Gnai1: (TS28, RNA in situ) PMID:24154525
- Gnas: (TS28, RNA in situ) PMID:24154525
- Got1: (TS28, RNA in situ) PMID:24154525
- Gpr176: (TS28, RNA in situ) PMID:24154525
- Gpr37l1: (TS28, RNA in situ) PMID:24154525
- Gpr83: (TS28, RNA in situ) PMID:24154525
- Gria4: (TS28, RNA in situ) PMID:24154525
- Grik1: (TS28, RNA in situ) PMID:24154525
- Grip1: (TS28, RNA in situ) PMID:24154525
- Grpr: (TS28, RNA in situ) PMID:24154525
- Gsn: (TS28, RNA in situ) PMID:24154525
- Gyg1: (TS28, RNA in situ) PMID:24154525
- H2ac18: (TS28, RNA in situ) PMID:24154525
- H2ac25: (TS28, RNA in situ) PMID:24154525
- H2bc4: (TS28, RNA in situ) PMID:24154525
- H2bc8: (TS28, RNA in situ) PMID:24154525
- Haghl: (TS28, RNA in situ) PMID:24154525
- Hapln1: (TS28, RNA in situ) PMID:24154525
- Hcn1: (TS28, RNA in situ) PMID:24154525
- Hdac1: (TS28, immunohistochemistry) PMID:18651664
- Hdac2: (TS28, immunohistochemistry) PMID:18651664
- Hepacam: (TS28, RNA in situ) PMID:24154525
- Hes5: (TS28, RNA in situ) PMID:24154525
- Hjurp: (TS28, RNA in situ) PMID:24154525
- Hmgcs1: (TS28, RNA in situ) PMID:24154525
- Hmgn2 (high mobility group nucleosomal binding domain 2): (TS28, immunohistochemistry) PMID:31699896; (TS27, immunohistochemistry) PMID:31699896
- Hopx: (TS28, RNA in situ) PMID:24154525
- Hsd11b1: (TS28, RNA in situ) PMID:24154525
- Hsd17b12: (TS28, RNA in situ) PMID:24154525
- Hspbp1: (TS28, RNA in situ) PMID:24154525
- Htr3a: (TS28, RNA in situ) PMID:24154525
- Id2: (TS28, RNA in situ) PMID:24154525
- Id4: (TS28, RNA in situ) PMID:24154525
- Igdcc4: (TS28, RNA in situ) PMID:24154525
- Igf1: (TS28, RNA in situ) PMID:24154525
- Igfbp2: (TS28, RNA in situ) PMID:24154525
- Igfbp4: (TS28, RNA in situ) PMID:24154525
- Igfbpl1: (TS28, RNA in situ) PMID:24154525
- Insm1: (TS28, RNA in situ) PMID:18205207
- Irf8: (TS28, RNA in situ) PMID:24154525
- Itgb5: (TS28, RNA in situ) PMID:24154525
- Itih3: (TS28, RNA in situ) PMID:24154525
- Kazn: (TS28, RNA in situ) PMID:24154525
- Kcnab3: (TS28, RNA in situ) PMID:24154525
- Kcnc1: (TS28, RNA in situ) PMID:24154525
- Kcnc2: (TS28, RNA in situ) PMID:24154525
- Kcng4: (TS28, RNA in situ) PMID:24154525
- Kcnk1: (TS28, RNA in situ) PMID:24154525
- Kcnk13: (TS28, RNA in situ) PMID:24154525
- Kcns3: (TS28, RNA in situ) PMID:24154525
- Kctd12: (TS28, RNA in situ) PMID:24154525
- Kit: (TS28, RNA in situ) PMID:24154525
- Lamp5: (TS28, RNA in situ) PMID:24154525
- Laptm4b: (TS28, RNA in situ) PMID:24154525
- Lgi2: (TS28, RNA in situ) PMID:24154525
- Lhx2: (TS28, RNA in situ) PMID:24154525
- Lhx6: (TS28, RNA in situ) PMID:24154525
- Limk1: (TS28, RNA in situ) PMID:24154525
- Lsamp: (TS28, RNA in situ) PMID:24154525
- Lxn: (TS28, RNA in situ) PMID:24154525
- Mafb (MAF bZIP transcription factor B): (TS28, RNA in situ) PMID:24154525
- Marcks: (TS28, RNA in situ) PMID:24154525
- Marcksl1: (TS28, RNA in situ) PMID:24154525
- Mbp: (TS28, RNA in situ) PMID:24154525
- Megf10: (TS28, RNA in situ) PMID:24154525
- Mertk: (TS28, RNA in situ) PMID:24154525
- Mfap5: (TS28, RNA in situ) PMID:24154525
- Mfge8: (TS28, RNA in situ) PMID:24154525
- Mgll (monoglyceride lipase): (TS28, RNA in situ) PMID:24154525
- Mgst3 (microsomal glutathione S-transferase 3): (TS28, RNA in situ) PMID:24154525
- Mif: (TS28, RNA in situ) PMID:24154525
- Mki67: (TS28, immunohistochemistry) PMID:39557142; (TS28, immunohistochemistry) PMID:26303202; 5 more
- Mlc1: (TS28, RNA in situ) PMID:24154525
- Mme: (TS28, RNA in situ) PMID:24154525
- Mobp: (TS28, RNA in situ) PMID:24154525
- Mog: (TS28, RNA in situ) PMID:24154525
- Moxd1: (TS28, RNA in situ) PMID:24154525
- Mpped1: (TS28, RNA in situ) PMID:24154525
- Msi1: (TS28, RNA in situ) PMID:24154525
- Msi2: (TS28, immunohistochemistry) PMID:11588182; (TS28, RNA in situ) PMID:24154525
- Msmo1: (TS28, RNA in situ) PMID:24154525
- mt-Nd3: (TS28, RNA in situ) PMID:24154525
- Mt1: (TS28, RNA in situ) PMID:24154525
- Mtss2: (TS28, RNA in situ) PMID:24154525
- Mybpc1: (TS28, RNA in situ) PMID:24154525
- Mycn: (TS28, RNA in situ) PMID:24154525
- Myo16: (TS28, RNA in situ) PMID:24154525
- Nacc2: (TS28, RNA in situ) PMID:24154525
- Nap1l5 (nucleosome assembly protein 1-like 5): (TS28, RNA in situ) PMID:24154525
- Nav1: (TS28, RNA in situ) PMID:24154525
- Ncam1: (TS28, immunohistochemistry) PMID:31699896; (TS28, immunohistochemistry) PMID:22178608
- Ndnf: (TS28, RNA in situ) PMID:24154525
- Ndrg2: (TS28, RNA in situ) PMID:22143493
- Necab2: (TS28, RNA in situ) PMID:24154525
- Nefh: (TS28, RNA in situ) PMID:24154525
- Nek7: (TS28, RNA in situ) PMID:24154525
- Nes: (TS28, immunohistochemistry) PMID:18829436; (TS28, immunohistochemistry) PMID:18651664; 3 more
- Neto1: (TS28, RNA in situ) PMID:24154525
- Neurod1: (TS28, RNA in situ) PMID:24154525; (TS28, immunohistochemistry) PMID:24038449
- Nfia: (TS28, RNA in situ) PMID:24154525
- Ngf: (TS28, RNA in situ) PMID:24154525
- Nmbr (neuromedin B receptor): (TS28, RNA in situ) PMID:24154525
- Nnat: (TS28, RNA in situ) PMID:24154525
- Nos1: (TS28, RNA in situ) PMID:24154525
- Notch2: (TS28, RNA in situ) PMID:24154525
- Npas1: (TS28, RNA in situ) PMID:24154525
- Npc2: (TS28, RNA in situ) PMID:24154525
- Npy: (TS28, RNA in situ) PMID:24154525
- Nr2f2: (TS28, RNA in situ) PMID:24154525
- Nrsn1: (TS28, RNA in situ) PMID:24154525
- Ntrk2: (TS28, RNA in situ) PMID:24154525
- Nusap1: (TS28, RNA in situ) PMID:24154525
- Nwd1: (TS28, immunohistochemistry) PMID:30004576; (TS28, RNA in situ) PMID:30004576
- Nxph1: (TS28, RNA in situ) PMID:24154525
- Osbpl5: (TS28, RNA in situ) PMID:24154525
- Padi2: (TS28, RNA in situ) PMID:24154525
- Parm1 (prostate androgen-regulated mucin-like protein 1): (TS28, RNA in situ) PMID:24154525
- Pawr: (TS28, RNA in situ) PMID:24154525
- Pax6: (TS28, immunohistochemistry) PMID:24038449
- Pclaf (PCNA clamp associated factor): (TS28, RNA in situ) PMID:24154525
- Pcna: (TS28, immunohistochemistry) PMID:18651664; (TS28, immunohistochemistry) PMID:24038449; 1 more
- Pcp4l1: (TS28, RNA in situ) PMID:24154525
- Pde11a: (TS28, RNA in situ) PMID:24154525
- Pde3a: (TS28, RNA in situ) PMID:24154525
- Pde5a: (TS28, RNA in situ) PMID:24154525
- Pde9a: (TS28, RNA in situ) PMID:24154525
- Pdlim4: (TS28, RNA in situ) PMID:24154525
- Phyh: (TS28, RNA in situ) PMID:24154525
- Pip5kl1: (TS28, RNA in situ) PMID:24154525
- Pla2g7: (TS28, RNA in situ) PMID:24154525
- Plekhb1 (pleckstrin homology domain containing B1): (TS28, RNA in situ) PMID:24154525
- Plp1 (proteolipid protein (myelin) 1): (TS28, RNA in situ) PMID:24154525
- Plpp3 (phospholipid phosphatase 3): (TS28, RNA in situ) PMID:24154525
- Plppr3: (TS28, RNA in situ) PMID:24154525
- Plppr5: (TS28, immunohistochemistry) PMID:35496908
- Plxna2: (TS28, RNA in situ) PMID:24154525
- Pnoc: (TS28, RNA in situ) PMID:24154525
- Pole4: (TS28, RNA in situ) PMID:24154525
- Prc1 (protein regulator of cytokinesis 1): (TS28, RNA in situ) PMID:24154525
- Prox1: (TS28, immunohistochemistry) PMID:17117441; (TS28, immunohistochemistry) PMID:24038449; 1 more
- Prss23: (TS28, RNA in situ) PMID:24154525
- Psat1: (TS28, RNA in situ) PMID:24154525
- Ptgs1: (TS28, RNA in situ) PMID:24154525
- Pthlh: (TS28, RNA in situ) PMID:24154525
- Ptn (pleiotrophin): (TS28, RNA in situ) PMID:24154525
- Ptprd: (TS28, RNA in situ) PMID:24154525
- Ptprm: (TS28, RNA in situ) PMID:24154525
- Ptprt: (TS28, RNA in situ) PMID:24154525
- Ptprz1: (TS28, RNA in situ) PMID:24154525
- Ptx3: (TS28, RNA in situ) PMID:24154525
- Pvalb: (TS28, RNA in situ) PMID:24154525
- Qki: (TS28, RNA in situ) PMID:24154525
- Rab11fip5: (TS28, RNA in situ) PMID:24154525
- Rab3b: (TS28, RNA in situ) PMID:24154525
- Rab3c: (TS28, RNA in situ) PMID:24154525
- Rasgef1b: (TS28, RNA in situ) PMID:24154525
- Rbfox3: (TS28, immunohistochemistry) PMID:22178608; (TS28, immunohistochemistry) PMID:35496908
- Rcan2: (TS28, RNA in situ) PMID:24154525
- Reln: (TS28, RNA in situ) PMID:24154525
- Resp18: (TS28, RNA in situ) PMID:24154525
- Rgs10: (TS28, RNA in situ) PMID:24154525
- Rgs12: (TS28, RNA in situ) PMID:24154525
- Rgs8 (regulator of G-protein signaling 8): (TS28, RNA in situ) PMID:24154525
- Rhoq: (TS28, RNA in situ) PMID:24154525
- Rimklb: (TS28, RNA in situ) PMID:24154525
- Rims3: (TS28, RNA in situ) PMID:24154525
- Rnd2: (TS28, RNA in situ) PMID:24154525
- Rnf144b: (TS28, RNA in situ) PMID:24154525
- Robo1: (TS28, RNA in situ) PMID:24154525
- Rpp25: (TS28, RNA in situ) PMID:24154525
- Rrm1 (ribonucleotide reductase M1): (TS28, RNA in situ) PMID:24154525
- Rxfp3: (TS28, RNA in situ) PMID:24154525
- S100a10: (TS28, RNA in situ) PMID:24154525
- Scd2 (stearoyl-Coenzyme A desaturase 2): (TS28, RNA in situ) PMID:24154525
- Scg3 (secretogranin III): (TS28, RNA in situ) PMID:24154525
- Scn1a: (TS28, RNA in situ) PMID:24154525
- Scrt1 (scratch family zinc finger 1): (TS28, RNA in situ) PMID:24154525
- Sema3c: (TS28, RNA in situ) PMID:24154525
- Sema4g: (TS28, RNA in situ) PMID:24154525
- Sema6a: (TS28, RNA in situ) PMID:24154525
- Septin4: (TS28, RNA in situ) PMID:24154525
- Serpine2: (TS28, RNA in situ) PMID:24154525
- Serpini1: (TS28, RNA in situ) PMID:24154525
- Sez6: (TS28, RNA in situ) PMID:24154525
- Sgcd: (TS28, RNA in situ) PMID:24154525
- Sirt1 (sirtuin 1): (TS28, immunohistochemistry) PMID:18829436
- Slc10a4: (TS28, RNA in situ) PMID:24154525
- Slc14a1: (TS28, RNA in situ) PMID:24154525
- Slc17a8: (TS28, RNA in situ) PMID:24154525
- Slc1a2 (solute carrier family 1 (glial high affinity glutamate transporter), member 2): (TS28, RNA in situ) PMID:24154525
- Slc1a3: (TS28, RNA in situ) PMID:24154525
- Slc1a4: (TS28, RNA in situ) PMID:24154525
- Slc32a1: (TS28, RNA in situ) PMID:24154525
- Slc39a14: (TS28, RNA in situ) PMID:24154525
- Slc6a1: (TS28, RNA in situ) PMID:24154525
- Slc8a1: (TS28, RNA in situ) PMID:24154525
- Sox11: (TS28, RNA in situ) PMID:24154525; (TS28, immunohistochemistry) PMID:29973868
- Sox2: (TS28, RNA in situ) PMID:24154525; (TS28, immunohistochemistry) PMID:29099309; 5 more
- Sox3: (TS28, immunohistochemistry) PMID:23665444
- Sox4: (TS28, RNA in situ) PMID:24154525
- Sparc: (TS28, RNA in situ) PMID:24154525
- Spata13 (spermatogenesis associated 13): (TS28, RNA in situ) PMID:24154525
- Spock1 (sparc/osteonectin, cwcv and kazal-like domains proteoglycan 1): (TS28, RNA in situ) PMID:24154525
- Sqle: (TS28, RNA in situ) PMID:24154525
- St3gal6: (TS28, RNA in situ) PMID:24154525
- St6gal1: (TS28, RNA in situ) PMID:24154525
- Steap2 (six transmembrane epithelial antigen of prostate 2): (TS28, RNA in situ) PMID:24154525
- Stmn1 (stathmin 1): (TS28, RNA in situ) PMID:24154525
- Stmn2: (TS28, RNA in situ) PMID:24154525
- Sult1a1: (TS28, RNA in situ) PMID:24154525
- Syt2: (TS28, RNA in situ) PMID:24154525
- Syt6: (TS28, RNA in situ) PMID:24154525
- Tac1: (TS28, RNA in situ) PMID:24154525
- Tac2: (TS28, RNA in situ) PMID:24154525
- Tbc1d9: (TS28, RNA in situ) PMID:24154525
- Tead1: (TS28, immunohistochemistry) PMID:39557142
- Thbs4: (TS28, RNA in situ) PMID:24154525
- Thrsp: (TS28, RNA in situ) PMID:24154525
- Timp3: (TS28, RNA in situ) PMID:24154525
- Tm6sf1: (TS28, RNA in situ) PMID:24154525
- Tmem176b: (TS28, RNA in situ) PMID:24154525
- Tmem47: (TS28, RNA in situ) PMID:24154525
- Tmem65: (TS28, RNA in situ) PMID:24154525
- Tmsb10: (TS28, RNA in situ) PMID:24154525
- Tmx2: (TS28, RNA in situ) PMID:24154525
- Tnc: (TS28, RNA in situ) PMID:24154525
- Top2a: (TS28, RNA in situ) PMID:24154525
- Trp53bp1: (TS28, immunohistochemistry) PMID:26303202
- Tspyl2: (TS28, immunohistochemistry) PMID:16374801
- Ttc39b: (TS28, RNA in situ) PMID:24154525
- Ubash3b: (TS28, RNA in situ) PMID:24154525
- Unc5c: (TS28, RNA in situ) PMID:24154525
- Vav2: (TS28, RNA in situ) PMID:24154525
- Vim: (TS28, RNA in situ) PMID:24154525
- Vip: (TS28, RNA in situ) PMID:24154525
- Vstm2a: (TS28, RNA in situ) PMID:24154525
- Wdr6: (TS28, RNA in situ) PMID:24154525
- Wls (wntless WNT ligand secretion mediator): (TS28, RNA in situ) PMID:24154525
- Wnt5a: (TS28, RNA in situ) PMID:24154525
- Yjefn3: (TS28, RNA in situ) PMID:24154525
- Zfp36l1: (TS28, RNA in situ) PMID:24154525
- Zfp804a: (TS28, RNA in situ) PMID:24154525
